Gene set: LRRFIP1
Species: Homo sapiens
Database: Enrichr library BioPlex 2017
Set type: proteins that physically interact with the named protein or belong to its complex
Resource: http://bioplex.hms.harvard.edu/

Genes (10):
CCNB1, FLII, GAS2L1, IFT74, MCTS1, TCEAL2, TFR2, TMOD1, TMOD3, TMOD4
